Structure: inferior colliculus (part 3 of 3)
Species: Mus musculus
Database: Alliance of Genome Resources curated wild-type expression
Identifier: EMAPA:32870
Parent terms: part of corpora quadrigemina
Aspect: anatomical structure

Genes expressed here, continued:
- Tal1: (TS26, knock-in reporter) PMID:10572089; (TS28, knock-in reporter) PMID:10572089
- E2f6: (TS22, RNA in situ) PMID:14681479
- Rbm4: (TS22, RNA in situ) PMID:14681479
- Fubp3: (TS22, RNA in situ) PMID:14681479
- Hexb: (TS22, RNA in situ) PMID:14681479
- Sult2b1: (TS22, RNA in situ) PMID:14681479
- Sst: (TS22, RNA in situ) PMID:17953485; (TS22, RNA in situ) PMID:14681479; 1 more
- Prkd3: (TS22, RNA in situ) PMID:14681479
- Foxb2: (TS22, RNA in situ) PMID:14681479
- Kirrel3: (TS27, RNA in situ) PMID:18022324
- Ldha: (TS22, RNA in situ) PMID:14681479
- Mtap: (TS22, RNA in situ) PMID:14681479
- Taf1d: (TS22, RNA in situ) PMID:14681479
- Gnpnat1: (TS22, RNA in situ) PMID:14681479
- Smarca4: (TS22, RNA in situ) PMID:14681479
- Wiz: (TS28, RNA in situ) PMID:9795207
- Cdc14a: (TS22, RNA in situ) PMID:14681479
- Tmem131l: (TS22, RNA in situ) PMID:14681479; (TS22, RNA in situ) PMID:17953485
- Cdca7: (TS22, RNA in situ) PMID:14681479
- Pou4f1: (TS28, immunohistochemistry) PMID:10414983; (TS27, immunohistochemistry) PMID:10414983
- Actc1: (TS22, RNA in situ) PMID:14681479
- Mccc1: (TS22, RNA in situ) PMID:14681479
- Sik1: (TS22, RNA in situ) PMID:14681479
- Polr1e: (TS22, RNA in situ) PMID:14681479
- Plcb4: (TS22, RNA in situ) PMID:14681479
- Pold1: (TS22, RNA in situ) PMID:14681479
- Prc1: (TS22, RNA in situ) PMID:14681479
- Slc1a3: (TS25, RNA in situ) PMID:8601800
- Maoa: (TS22, RNA in situ) PMID:14681479
- Dazap1: (TS22, RNA in situ) PMID:14681479
- Epha4: (TS22, RNA in situ) PMID:14681479
- Ptgs1: (TS22, RNA in situ) PMID:14681479
- Dusp10: (TS22, RNA in situ) PMID:14681479
- Ehhadh: (TS22, RNA in situ) PMID:14681479
- Stk25: (TS22, RNA in situ) PMID:14681479
- 9130024F11Rik: (TS22, RNA in situ) PMID:14681479; (TS22, RNA in situ) PMID:17953485
- Acat2: (TS22, RNA in situ) PMID:14681479
- Tal2: (TS22, RNA in situ) PMID:37298722
- Nme6: (TS22, RNA in situ) PMID:14681479
- Nes: (TS27, immunohistochemistry) PMID:18366138
- Jund: (TS22, RNA in situ) PMID:14681479
- Myb: (TS22, RNA in situ) PMID:14681479
- Bnip3l: (TS22, RNA in situ) PMID:14681479
- Ide: (TS22, RNA in situ) PMID:14681479
- Sv2b: (TS22, RNA in situ) PMID:14681479
- Ca11: (TS22, RNA in situ) PMID:14681479
- Fgf18: (TS22, RNA in situ) PMID:14681479
- Nudt5: (TS22, RNA in situ) PMID:14681479
- Aldoa (aldolase A, fructose-bisphosphate): (TS22, RNA in situ) PMID:14681479
- St8sia2: (TS27, RNA in situ) PMID:9231707; (TS28, RNA in situ) PMID:9231707; 1 more
- Tecr: (TS22, RNA in situ) PMID:14681479
- Polr1d: (TS22, RNA in situ) PMID:14681479
- Fgf11: (TS22, RNA in situ) PMID:14681479; (TS22, RNA in situ) PMID:16123981
- Neurog2: (TS22, RNA in situ) PMID:17953485; (TS22, RNA in situ) PMID:14681479
- Ogt (O-linked N-acetylglucosamine (GlcNAc) transferase (UDP-N-acetylglucosamine:polypeptide-N-acetylglucosaminyl transferase)): (TS22, RNA in situ) PMID:14681479
- Os9: (TS22, RNA in situ) PMID:14681479
- Enc1: (TS22, RNA in situ) PMID:14681479
- App: (TS22, RNA in situ) PMID:14681479
- Slc25a22: (TS22, RNA in situ) PMID:14681479
- Phf2: (TS22, RNA in situ) PMID:14681479
- Ndufb8: (TS22, RNA in situ) PMID:14681479
- Gabrb1: (TS22, RNA in situ) PMID:17953485; (TS22, RNA in situ) PMID:14681479
- Guk1: (TS22, RNA in situ) PMID:14681479
- Amd2: (TS22, RNA in situ) PMID:14681479
- Aacs: (TS22, RNA in situ) PMID:14681479
- Prim2: (TS23, RNA in situ) PMID:21267068; (TS22, RNA in situ) PMID:14681479
- Abcc4: (TS22, RNA in situ) PMID:14681479
- Ndn (necdin, MAGE family member): (TS22, RNA in situ) PMID:14681479
- Nfatc2 (nuclear factor of activated T cells, cytoplasmic, calcineurin dependent 2): (TS23, RNA in situ) PMID:21267068
- Abcc9: (TS22, RNA in situ) PMID:14681479
- Cox10: (TS22, RNA in situ) PMID:14681479
- Atp6v1a: (TS22, RNA in situ) PMID:14681479
- Ptpru: (TS22, RNA in situ) PMID:14681479
- Tgif2: (TS22, RNA in situ) PMID:14681479
- Rad54b: (TS22, RNA in situ) PMID:14681479
- Gsx1: (TS22, RNA in situ) PMID:14681479
- Wnt1: (TS23, RNA in situ) PMID:23648512; (TS23, RNA in situ) PMID:21267068; 2 more
- Ptprt: (TS22, RNA in situ) PMID:14681479; (TS22, RNA in situ) PMID:17953485
- Nos1: (TS27, immunohistochemistry) PMID:22262671; (TS22, RNA in situ) PMID:14681479; 2 more
- Gfap: (TS28, immunohistochemistry) PMID:21085684
- Cbln2: (TS26, RNA in situ) PMID:37298722; (TS23, RNA in situ) PMID:16930405; 4 more
- Hes6: (TS22, RNA in situ) PMID:14681479
- Mitf (melanogenesis associated transcription factor): (TS23, RNA in situ) PMID:21267068
- Atp6v1g1: (TS22, RNA in situ) PMID:14681479
- Sgpl1: (TS22, RNA in situ) PMID:14681479
- Gaa: (TS28, RNA in situ) PMID:10233847
- Chdh: (TS22, RNA in situ) PMID:14681479
- Nfrkb: (TS22, RNA in situ) PMID:14681479
- Igfbpl1: (TS26, RNA in situ) PMID:17175204; (TS24, RNA in situ) PMID:17175204; 2 more
- Nfia: (TS22, RNA in situ) PMID:14681479
- Plxnc1: (TS22, RNA in situ) PMID:17953485; (TS22, RNA in situ) PMID:14681479
- Usp25: (TS24, RNA in situ) PMID:10644437
- Slc2a12: (TS22, RNA in situ) PMID:14681479
- Pde4a: (TS22, RNA in situ) PMID:14681479
- Phc1: (TS22, RNA in situ) PMID:14681479
- Wnt10a: (TS28, northern) PMID:8875992
- Cdkn1a: (TS22, RNA in situ) PMID:14681479
- Asl: (TS22, RNA in situ) PMID:14681479
- Snhg8 (small nucleolar RNA host gene 8): (TS22, RNA in situ) PMID:14681479
- Aprt: (TS22, RNA in situ) PMID:14681479
- Tenm3: (TS22, RNA in situ) PMID:14681479
- Cdh10: (TS22, RNA in situ) PMID:14681479
- Dtd1: (TS22, RNA in situ) PMID:14681479
- Gucy1a1 (guanylate cyclase 1, soluble, alpha 1): (TS22, RNA in situ) PMID:14681479
- Wars1: (TS22, RNA in situ) PMID:14681479
- Sema5a: (TS22, RNA in situ) PMID:14681479
- Slc4a3: (TS22, RNA in situ) PMID:14681479
- Arhgap5: (TS22, RNA in situ) PMID:14681479; (TS22, RNA in situ) PMID:17953485
- Acp1: (TS22, RNA in situ) PMID:14681479
- Tubb3: (TS28, RT-PCR) PMID:20466094
- Acss2 (acyl-CoA synthetase short-chain family member 2): (TS22, RNA in situ) PMID:14681479
- Rtn4rl1: (TS28, RNA in situ) PMID:14664809
- Kmt2e: (TS22, RNA in situ) PMID:14681479
- Hspb7: (TS22, RNA in situ) PMID:14681479
- Gcsh: (TS22, RNA in situ) PMID:14681479
- Otx2: (TS26, RNA in situ) PMID:37298722; (TS27, knock-in reporter) PMID:17980036; 3 more
- Itsn1 (intersectin 1 (SH3 domain protein 1A)): (TS22, RNA in situ) PMID:14681479
- Kifc5b: (TS22, RNA in situ) PMID:14681479
- Ephb2: (TS22, RNA in situ) PMID:14681479
- Acadm: (TS22, RNA in situ) PMID:14681479
- Ntan1: (TS22, RNA in situ) PMID:14681479
- Calb1: (TS22, RNA in situ) PMID:14681479; (TS22, RNA in situ) PMID:17953485
- Invs: (TS23, RNA in situ) PMID:21267068
- Kifc2: (TS22, RNA in situ) PMID:14681479
- Ube2g2: (TS22, RNA in situ) PMID:14681479
- Pex14: (TS22, RNA in situ) PMID:14681479
- Pde6d: (TS22, RNA in situ) PMID:14681479
- Pde8b: (TS22, RNA in situ) PMID:14681479
- Cbx1: (TS22, RNA in situ) PMID:14681479
- Nyap1 (neuronal tyrosine-phosphorylated phosphoinositide 3-kinase adaptor 1): (TS23, RNA in situ) PMID:21267068
- Cdh13: (TS22, RNA in situ) PMID:14681479; (TS22, RNA in situ) PMID:17953485
- Tenm1: (TS22, RNA in situ) PMID:14681479
- Psmg1: (TS23, RNA in situ) PMID:21267068
- Twf1: (TS22, RNA in situ) PMID:14681479
- Ccna2: (TS22, RNA in situ) PMID:14681479
- Kmt5c: (TS22, RNA in situ) PMID:14681479
- Galk2: (TS22, RNA in situ) PMID:14681479
- Trip13: (TS22, RNA in situ) PMID:14681479
- Fgfr2: (TS22, RNA in situ) PMID:14681479
- Uqcrc2: (TS22, RNA in situ) PMID:14681479
- Dhcr24: (TS22, RNA in situ) PMID:14681479
- Phgdh: (TS22, RNA in situ) PMID:14681479
- Mtf2 (metal response element binding transcription factor 2): (TS22, RNA in situ) PMID:14681479
- Prdm12: (TS22, RNA in situ) PMID:14681479
- Kcnj6 (potassium inwardly-rectifying channel, subfamily J, member 6): (TS22, RNA in situ) PMID:14681479; (TS22, RNA in situ) PMID:17953485
- Phpt1: (TS22, RNA in situ) PMID:14681479
- Suv39h1: (TS22, RNA in situ) PMID:14681479
- Sgo2a: (TS22, RNA in situ) PMID:14681479
- Map2k3: (TS22, RNA in situ) PMID:14681479
- Esco2 (establishment of sister chromatid cohesion N-acetyltransferase 2): (TS22, RNA in situ) PMID:14681479
- Foxb1: (TS22, knock-in reporter) PMID:9136764; (TS22, RNA in situ) PMID:14681479; 1 more
- Pgam2: (TS22, RNA in situ) PMID:14681479
- Ccn1: (TS22, RNA in situ) PMID:14681479
- Slc41a3: (TS22, RNA in situ) PMID:14681479
- Hsd3b6: (TS22, RNA in situ) PMID:14681479
- Kdm1b (lysine (K)-specific demethylase 1B): (TS22, RNA in situ) PMID:14681479
- Fzd6: (TS22, RNA in situ) PMID:14681479; (TS23, RNA in situ) PMID:21267068
- Ca10: (TS22, RNA in situ) PMID:14681479
- Pycr1: (TS22, RNA in situ) PMID:14681479
- Pde1a: (TS22, RNA in situ) PMID:14681479
- Slc45a3 (solute carrier family 45, member 3): (TS22, RNA in situ) PMID:14681479
- Ldb3: (TS22, RNA in situ) PMID:14681479
- Dbt: (TS22, RNA in situ) PMID:14681479
- Pik3r3: (TS22, RNA in situ) PMID:14681479
- Crat (carnitine acetyltransferase): (TS22, RNA in situ) PMID:14681479
- Myoc: (TS28, RNA in situ) PMID:10320784
- Dclk2: (TS22, RNA in situ) PMID:14681479
- Lmo1: (TS22, RNA in situ) PMID:14681479
- Rps6ka2: (TS22, RNA in situ) PMID:14681479
- Hes3: (TS22, RNA in situ) PMID:14681479; (TS22, RNA in situ) PMID:9152013; 1 more
- Smpd1: (TS22, RNA in situ) PMID:14681479
- Gch1: (TS22, RNA in situ) PMID:14681479
- Mif: (TS22, RNA in situ) PMID:14681479
- Ocln: (TS22, RNA in situ) PMID:14681479
- Pura: (TS22, RNA in situ) PMID:14681479
- Srm: (TS22, RNA in situ) PMID:14681479
- Nek6: (TS22, RNA in situ) PMID:14681479
- Pcdhg: (TS22, RNA in situ) PMID:14681479
- Ptbp2: (TS22, RNA in situ) PMID:14681479
- Cerk (ceramide kinase): (TS22, RNA in situ) PMID:14681479
- Suclg2: (TS22, RNA in situ) PMID:14681479
- Slc27a1: (TS22, RNA in situ) PMID:14681479
- Sema3f (sema domain, immunoglobulin domain (Ig), short basic domain, secreted, (semaphorin) 3F): (TS28, knock-in reporter) PMID:20006658; (TS28, RNA in situ) PMID:20006658; 2 more
- Acot3: (TS22, RNA in situ) PMID:14681479
- Ccnb2: (TS23, RNA in situ) PMID:21267068
- Txndc12: (TS22, RNA in situ) PMID:14681479
- Bhlhe22: (TS22, RNA in situ) PMID:14681479
- Ndufs3 (NADH:ubiquinone oxidoreductase core subunit S3): (TS22, RNA in situ) PMID:14681479
- Prkag2: (TS22, RNA in situ) PMID:14681479
- Hsd3b4: (TS22, RNA in situ) PMID:14681479
- Podxl: (TS28, RNA in situ) PMID:15661640; (TS27, RNA in situ) PMID:15661640; 1 more
- Prdx1: (TS22, RNA in situ) PMID:14681479
- Gad2: (TS22, RNA in situ) PMID:17953485; (TS22, RNA in situ) PMID:14681479
- Acot1: (TS22, RNA in situ) PMID:14681479
- Ganab: (TS22, RNA in situ) PMID:14681479
- Bcl9: (TS23, RNA in situ) PMID:21267068
- Zfp788: (TS22, RNA in situ) PMID:14681479
- Kif5a: (TS22, RNA in situ) PMID:14681479
- Tomm70a: (TS22, RNA in situ) PMID:14681479
- Reep3: (TS22, RNA in situ) PMID:21345367
- Hprt1: (TS22, RNA in situ) PMID:14681479
- Lancl1: (TS22, RNA in situ) PMID:14681479
- Slc9a1: (TS22, RNA in situ) PMID:14681479
- Akr1d1: (TS22, RNA in situ) PMID:14681479
- Ephb6: (TS22, RNA in situ) PMID:14681479
- Penk: (TS22, RNA in situ) PMID:14681479
- Onecut3: (TS22, RNA in situ) PMID:14681479
- Amd1: (TS22, RNA in situ) PMID:14681479
- Axin2: (TS23, RNA in situ) PMID:21267068
- Tle3: (TS22, RNA in situ) PMID:14681479
- Tle1 (transducin-like enhancer of split 1): (TS22, RNA in situ) PMID:14681479
- Fuca1: (TS22, RNA in situ) PMID:14681479
- Cbfb: (TS22, RNA in situ) PMID:14681479
- Fgf8: (TS22, RNA in situ) PMID:14681479
- Dlat: (TS22, RNA in situ) PMID:14681479
- Gadd45g: (TS22, RNA in situ) PMID:14681479
- Rpp25: (TS22, RNA in situ) PMID:14681479
- Eno2 (enolase 2, gamma neuronal): (TS22, RNA in situ) PMID:14681479
- Sem1: (TS22, RNA in situ) PMID:14681479
- Bmpr1a: (TS22, RNA in situ) PMID:14681479
- Nudt21: (TS22, RNA in situ) PMID:14681479
- Ptprk: (TS26, RNA in situ) PMID:9510027
- Jun: (TS22, RNA in situ) PMID:14681479
- Pcyt2: (TS22, RNA in situ) PMID:14681479
- Erg: (TS22, RNA in situ) PMID:14681479
- Adk: (TS22, RNA in situ) PMID:14681479
- Prpf40a: (TS22, RNA in situ) PMID:14681479
- Ryk: (TS22, RNA in situ) PMID:14681479
- Casp3: (TS27, immunohistochemistry) PMID:25528224
- Ctnna2: (TS22, RNA in situ) PMID:14681479
- Man1a2 (mannosidase, alpha, class 1A, member 2): (TS22, RNA in situ) PMID:14681479
- Gart: (TS22, RNA in situ) PMID:14681479
- Cox7b: (TS22, RNA in situ) PMID:14681479
- Kifc1: (TS22, RNA in situ) PMID:14681479
- Plxna2 (plexin A2): (TS24, RNA in situ) PMID:11241833
- Kirrel1: (TS22, RNA in situ) PMID:22205279
- Sdhd: (TS22, RNA in situ) PMID:14681479
- Abracl: (TS22, RNA in situ) PMID:14681479
- Pde1c: (TS22, RNA in situ) PMID:17953485; (TS22, RNA in situ) PMID:14681479
- Traf4: (TS22, RNA in situ) PMID:14681479
- Idh2: (TS22, RNA in situ) PMID:14681479
- Acsbg1: (TS22, RNA in situ) PMID:14681479
- Llgl1: (TS22, RNA in situ) PMID:14681479
- Ttyh1: (TS22, RNA in situ) PMID:14681479; (TS22, RNA in situ) PMID:17953485
- Etfa: (TS22, RNA in situ) PMID:14681479
- Qars1: (TS22, RNA in situ) PMID:14681479
- Fads1: (TS22, RNA in situ) PMID:14681479
- Msmo1: (TS22, RNA in situ) PMID:14681479
- Dmbx1: (TS22, RNA in situ) PMID:14681479; (TS22, RNA in situ) PMID:17953485
- Ifit1: (TS22, RNA in situ) PMID:14681479
- Yars2: (TS22, RNA in situ) PMID:14681479
- Prrx2: (TS22, RNA in situ) PMID:14681479
- Slc5a3: (TS22, RNA in situ) PMID:14681479
- Nfe2l2: (TS22, RNA in situ) PMID:14681479
- Thtpa (thiamine triphosphatase): (TS22, RNA in situ) PMID:14681479
- Aass: (TS22, RNA in situ) PMID:14681479
- Btf3l4: (TS22, RNA in situ) PMID:14681479
- Cnot6: (TS22, RNA in situ) PMID:14681479
- Plcg1: (TS23, RNA in situ) PMID:21267068; (TS22, RNA in situ) PMID:14681479
- Clu: (TS22, RNA in situ) PMID:14681479
- Slit2: (TS22, RNA in situ) PMID:14681479
- Pds5b: (TS22, RNA in situ) PMID:14681479
- Pld2: (TS22, RNA in situ) PMID:14681479
- Dhfr: (TS22, RNA in situ) PMID:14681479
- Hapln4: (TS28, RNA in situ) PMID:14550776
- Mdk: (TS22, RNA in situ) PMID:14681479
- Atp1a2: (TS22, RNA in situ) PMID:14681479
- Iars1: (TS22, RNA in situ) PMID:14681479
- Ndufs1: (TS22, RNA in situ) PMID:14681479
- Mis18a: (TS22, RNA in situ) PMID:14681479
- Pax7: (TS22, RNA in situ) PMID:14681479; (TS22, RNA in situ) PMID:17953485
- Cyp26a1: (TS22, RNA in situ) PMID:14681479
- Lmo2: (TS22, RNA in situ) PMID:14681479
- Slc12a9 (solute carrier family 12 (potassium/chloride transporters), member 9): (TS22, RNA in situ) PMID:14681479
- Grin1: (TS22, RNA in situ) PMID:17953485; (TS22, RNA in situ) PMID:14681479
- Tgtp2: (TS22, RNA in situ) PMID:14681479
- E2f4: (TS22, RNA in situ) PMID:14681479
- Elk1: (TS22, RNA in situ) PMID:14681479
- Irx1: (TS23, RNA in situ) PMID:37298722; (TS28, RNA in situ) PMID:37298722; 1 more
- Nkx3-2: (TS22, RNA in situ) PMID:14681479
- Mgat5b: (TS28, RNA in situ) PMID:22715095
- Sptlc2: (TS22, RNA in situ) PMID:14681479
- Wnt2b: (TS22, RNA in situ) PMID:14681479; (TS22, RNA in situ) PMID:17953485; 1 more
- Gbp2 (guanylate binding protein 2): (TS22, RNA in situ) PMID:14681479
- Mcm7: (TS22, RNA in situ) PMID:14681479
- Ntrk3: (TS22, RNA in situ) PMID:14681479
- Pitx3: (TS22, RNA in situ) PMID:14681479
- Csnk1e: (TS22, RNA in situ) PMID:14681479; (TS23, RNA in situ) PMID:21267068
- Atp1b1 (ATPase, Na+/K+ transporting, beta 1 polypeptide): (TS22, RNA in situ) PMID:14681479
- Sema3c: (TS22, RNA in situ) PMID:14681479
- Agps: (TS22, RNA in situ) PMID:14681479
- Fkbp3: (TS22, RNA in situ) PMID:14681479
- Abcd3: (TS22, RNA in situ) PMID:14681479
- Golga4: (TS22, RNA in situ) PMID:14681479
- Mfng: (TS22, RNA in situ) PMID:14681479
- Srpk1: (TS22, RNA in situ) PMID:14681479
- Polr2b: (TS22, RNA in situ) PMID:14681479
- Pola2: (TS22, RNA in situ) PMID:14681479
- Mirlet7d: (TS27, RNA in situ) PMID:31653921; (TS24, RNA in situ) PMID:31653921
- Son: (TS22, RNA in situ) PMID:14681479
- Etfdh (electron transferring flavoprotein, dehydrogenase): (TS22, RNA in situ) PMID:14681479
- Eno3: (TS22, RNA in situ) PMID:14681479
- Oat (ornithine aminotransferase): (TS22, RNA in situ) PMID:14681479
- Cpd: (TS22, RNA in situ) PMID:14681479
- Chaf1b: (TS22, RNA in situ) PMID:14681479
- Acly: (TS22, RNA in situ) PMID:14681479
- Plk1: (TS22, RNA in situ) PMID:14681479
- Mapk6 (mitogen-activated protein kinase 6): (TS22, RNA in situ) PMID:14681479
- Mthfsl: (TS22, RNA in situ) PMID:14681479
- Gnao1: (TS22, RNA in situ) PMID:14681479
- Impa1 (inositol (myo)-1(or 4)-monophosphatase 1): (TS22, RNA in situ) PMID:14681479
- Tcf7l1: (TS23, RNA in situ) PMID:21267068; (TS22, RNA in situ) PMID:14681479
- Slitrk1: (TS26, RNA in situ) PMID:19924824
- Acox1: (TS22, RNA in situ) PMID:14681479
- Wdhd1: (TS23, RNA in situ) PMID:21267068
- Dnajb9: (TS22, RNA in situ) PMID:14681479
- Pfkm: (TS22, RNA in situ) PMID:14681479
- Jph3: (TS28, RNA in situ) PMID:14559359
- Tmem209: (TS23, RNA in situ) PMID:21267068
- Pip5k1a (phosphatidylinositol-4-phosphate 5-kinase, type 1 alpha): (TS22, RNA in situ) PMID:14681479
- Atp6v1d: (TS22, RNA in situ) PMID:14681479
- Mef2c: (TS22, RNA in situ) PMID:14681479; (TS25, RNA in situ) PMID:9188042; 2 more
- Map3k5: (TS22, RNA in situ) PMID:14681479
- Tgm3: (TS22, RNA in situ) PMID:14681479
- Cntn5: (TS28, immunohistochemistry) PMID:28346043; (TS28, RNA in situ) PMID:28346043
- Psap: (TS22, RNA in situ) PMID:14681479
- Mtmr1: (TS22, RNA in situ) PMID:14681479
- Adcy3 (adenylate cyclase 3): (TS22, RNA in situ) PMID:14681479; (TS28, RNA in situ) PMID:16615126
- Cenpf: (TS22, RNA in situ) PMID:14681479
- Kars1: (TS22, RNA in situ) PMID:14681479
- Mthfd1l: (TS22, RNA in situ) PMID:14681479
- B3galnt1: (TS22, RNA in situ) PMID:14681479
- Gcnt1: (TS22, RNA in situ) PMID:14681479
- Cdh8: (TS22, RNA in situ) PMID:14681479; (TS22, RNA in situ) PMID:17953485
- Ccnd2: (TS22, RNA in situ) PMID:14681479
- Ctnnbip1 (catenin beta interacting protein 1): (TS23, RNA in situ) PMID:21267068
- Ext1 (exostosin glycosyltransferase 1): (TS22, RNA in situ) PMID:14681479
- Man2b1: (TS22, RNA in situ) PMID:14681479
- Rpe: (TS22, RNA in situ) PMID:14681479
- Siah1b: (TS22, RNA in situ) PMID:14681479
- Sema3a: (TS22, RNA in situ) PMID:14681479
- Daam2: (TS23, RNA in situ) PMID:21267068
- Cox4i2: (TS22, RNA in situ) PMID:14681479
- Rnf11: (TS22, RNA in situ) PMID:14681479
- Cops2: (TS22, RNA in situ) PMID:14681479
- Pi4k2a (phosphatidylinositol 4-kinase type 2 alpha): (TS22, RNA in situ) PMID:14681479
- Abl1: (TS22, RNA in situ) PMID:14681479
- Tuba1a: (TS28, RT-PCR) PMID:20466094
- Smc4: (TS22, RNA in situ) PMID:14681479
- Trit1: (TS22, RNA in situ) PMID:14681479
- Bambi: (TS22, RNA in situ) PMID:14681479
- Ncor1 (nuclear receptor co-repressor 1): (TS22, RNA in situ) PMID:14681479
- Cryzl1: (TS22, RNA in situ) PMID:14681479
- Plxna3: (TS22, RNA in situ) PMID:14681479
- Kpna4: (TS22, RNA in situ) PMID:14681479
- Gpt: (TS22, RNA in situ) PMID:14681479
- Lhx9: (TS22, RNA in situ) PMID:14681479; (TS22, RNA in situ) PMID:17953485; 2 more
- Lhx1: (TS22, RNA in situ) PMID:17953485; (TS22, RNA in situ) PMID:14681479
- Acss1: (TS22, RNA in situ) PMID:14681479
- Cer1: (TS22, RNA in situ) PMID:17953485; (TS22, RNA in situ) PMID:14681479
- Elk3: (TS22, RNA in situ) PMID:14681479
- Sbk1: (TS22, RNA in situ) PMID:14681479
- Mki67: (TS22, RNA in situ) PMID:14681479
- Nkx2-2: (TS22, RNA in situ) PMID:37298722
- Gria1: (TS22, RNA in situ) PMID:17953485; (TS22, RNA in situ) PMID:14681479
- Adam11: (TS28, RNA in situ) PMID:12088751
- Nbn: (TS22, RNA in situ) PMID:10915761
- Atp9b: (TS28, RNA in situ) PMID:11015572
- Ndufab1: (TS22, RNA in situ) PMID:14681479
- Slc6a8: (TS22, RNA in situ) PMID:14681479
- Clybl: (TS22, RNA in situ) PMID:14681479
- Galk1: (TS22, RNA in situ) PMID:14681479
- Pitrm1: (TS23, RNA in situ) PMID:19877269
- Fah: (TS22, RNA in situ) PMID:14681479
- Gpd2: (TS22, RNA in situ) PMID:14681479
- Slc1a5: (TS22, RNA in situ) PMID:14681479
- Nr1d2: (TS22, RNA in situ) PMID:14681479
- Cyb5r1: (TS22, RNA in situ) PMID:14681479
- Rgmb: (TS22, RNA in situ) PMID:15053976
- Septin7: (TS22, RNA in situ) PMID:14681479
- Tmeff1: (TS22, RNA in situ) PMID:14681479; (TS23, RNA in situ) PMID:11025219
- Vamp2: (TS22, RNA in situ) PMID:14681479
- Tacr3: (TS22, RNA in situ) PMID:14681479
- Tmod3: (TS22, RNA in situ) PMID:14681479
- Ckm: (TS22, RNA in situ) PMID:14681479
- Ntng2: (TS27, RNA in situ) PMID:11804778
- Hmgn1: (TS22, RNA in situ) PMID:14681479
- Cited2: (TS22, RNA in situ) PMID:14681479
- Lrrtm4: (TS28, RNA in situ) PMID:12676565
- Pou3f1 (POU domain, class 3, transcription factor 1): (TS22, RNA in situ) PMID:14681479
- Dlx1 (distal-less homeobox 1): (TS22, RNA in situ) PMID:14681479
- Ndufa2: (TS22, RNA in situ) PMID:14681479
- Eno1: (TS22, RNA in situ) PMID:14681479
- Diaph3: (TS23, RNA in situ) PMID:21267068
- Galnt17: (TS28, RNA in situ) PMID:7808217; (TS22, RNA in situ) PMID:14681479
- Megf9: (TS26, immunohistochemistry) PMID:16981854; (TS27, immunohistochemistry) PMID:16981854
- Scg5: (TS28, RNA in situ) PMID:7824189
- Fzd2: (TS22, RNA in situ) PMID:14681479; (TS22, RNA in situ) PMID:17953485; 1 more
- Jam2: (TS22, RNA in situ) PMID:14681479
- Polr1c: (TS22, RNA in situ) PMID:14681479
- Wnt11: (TS23, RNA in situ) PMID:21267068; (TS22, RNA in situ) PMID:14681479
- Smarca5: (TS22, RNA in situ) PMID:14681479
- Cd81: (TS22, RNA in situ) PMID:14681479
- Pigk (phosphatidylinositol glycan anchor biosynthesis, class K): (TS22, RNA in situ) PMID:14681479
- Cdca5: (TS22, RNA in situ) PMID:14681479
- Slc20a1: (TS22, RNA in situ) PMID:14681479
- Drg1: (TS22, RNA in situ) PMID:14681479
- Pank1: (TS22, RNA in situ) PMID:14681479
- Zhx3: (TS22, RNA in situ) PMID:14681479
- Col18a1: (TS22, RNA in situ) PMID:14681479
- Slitrk3: (TS26, RNA in situ) PMID:19924824
- Degs1: (TS22, RNA in situ) PMID:14681479
- Icmt: (TS22, RNA in situ) PMID:14681479
- Pank4: (TS22, RNA in situ) PMID:14681479
- Abca7: (TS22, RNA in situ) PMID:14681479
- Dll1: (TS22, RNA in situ) PMID:14681479
- Avp: (TS22, RNA in situ) PMID:17953485; (TS22, RNA in situ) PMID:14681479
- Nipbl: (TS22, RNA in situ) PMID:14681479
- Snw1: (TS22, RNA in situ) PMID:14681479
- Dlst: (TS22, RNA in situ) PMID:14681479
- Pnrc1: (TS22, RNA in situ) PMID:14681479
- E4f1: (TS22, RNA in situ) PMID:14681479
- Mrps27: (TS23, RNA in situ) PMID:21267068
- Gata2: (TS22, RNA in situ) PMID:14681479
- Vars1: (TS22, RNA in situ) PMID:14681479
- Efna1 (ephrin A1): (TS22, RNA in situ) PMID:14681479
- Neurod4: (TS22, RNA in situ) PMID:14681479; (TS22, RNA in situ) PMID:17953485
- Gpx6: (TS22, RNA in situ) PMID:14681479
- Six5: (TS22, RNA in situ) PMID:14681479
- Cdh4: (TS22, RNA in situ) PMID:14681479
- Ube2k: (TS22, RNA in situ) PMID:14681479
- Psmc3: (TS22, RNA in situ) PMID:14681479
- Urod: (TS22, RNA in situ) PMID:14681479
- Acad8: (TS22, RNA in situ) PMID:14681479
- Idh1: (TS22, RNA in situ) PMID:14681479
- Suox: (TS22, RNA in situ) PMID:14681479
- Cox7a2: (TS22, RNA in situ) PMID:14681479
- G3bp1: (TS22, RNA in situ) PMID:14681479
- Hsd17b4: (TS22, RNA in situ) PMID:14681479
- Brwd1: (TS22, RNA in situ) PMID:14681479
- Elovl6 (ELOVL fatty acid elongase 6): (TS22, RNA in situ) PMID:14681479
- Polr2e: (TS22, RNA in situ) PMID:14681479
- Pak1: (TS22, RNA in situ) PMID:14681479
- Ctps1: (TS22, RNA in situ) PMID:14681479
- Camk1d: (TS28, RNA in situ) PMID:17056143; (TS26, RNA in situ) PMID:17056143
- Dpf2: (TS22, RNA in situ) PMID:14681479
- Slc35e4: (TS22, RNA in situ) PMID:14681479
- Nr5a2: (TS22, RNA in situ) PMID:14681479
- Enoph1: (TS22, RNA in situ) PMID:14681479
- Vps26c: (TS22, RNA in situ) PMID:14681479
- Slc38a10: (TS22, RNA in situ) PMID:14681479
- Ppox: (TS22, RNA in situ) PMID:14681479
- Rax: (TS22, RNA in situ) PMID:14681479; (TS22, RNA in situ) PMID:17953485
- Taldo1: (TS22, RNA in situ) PMID:14681479
- Plpp1: (TS22, RNA in situ) PMID:14681479
- Aff4: (TS22, RNA in situ) PMID:14681479
- Tcf7l2: (TS23, RNA in situ) PMID:37298722; (TS26, RNA in situ) PMID:37298722; 7 more
- Esd (esterase D/formylglutathione hydrolase): (TS22, RNA in situ) PMID:14681479
- Barhl2: (TS22, RNA in situ) PMID:14681479; (TS22, RNA in situ) PMID:14998930; 1 more
- Gls: (TS22, RNA in situ) PMID:14681479
- Satb1: (TS22, RNA in situ) PMID:14681479
- Zfhx4: (TS26, RNA in situ) PMID:37298722
- Mmp15: (TS22, RNA in situ) PMID:14681479
- Hs6st1: (TS22, RNA in situ) PMID:14681479
- Ppcdc: (TS22, RNA in situ) PMID:14681479
- Arid1b: (TS22, RNA in situ) PMID:14681479
- Tcf4: (TS22, RNA in situ) PMID:14681479; (TS23, RNA in situ) PMID:21267068
- Tyms: (TS22, RNA in situ) PMID:14681479
- Sox3: (TS22, RNA in situ) PMID:14681479
- Iars2: (TS22, RNA in situ) PMID:14681479
- Rec8: (TS22, RNA in situ) PMID:14681479
- Trappc10: (TS22, RNA in situ) PMID:14681479
- Pafah1b1: (TS22, RNA in situ) PMID:22522921; (TS22, RNA in situ) PMID:14681479
- Pla2g12a: (TS22, RNA in situ) PMID:14681479
- Dusp22: (TS22, RNA in situ) PMID:14681479
- Tuba8: (TS28, RT-PCR) PMID:20466094
- Tacr1: (TS22, RNA in situ) PMID:14681479
- Ryr2 (ryanodine receptor 2, cardiac): (TS28, RNA in situ) PMID:10788707
- Grm7: (TS28, knock-in reporter)
- Arf3: (TS22, RNA in situ) PMID:14681479; (TS28, western) PMID:38227057
- Wnt10b: (TS22, RNA in situ) PMID:14681479; (TS23, RNA in situ) PMID:21267068
- Cyc1: (TS22, RNA in situ) PMID:14681479
- Sfrp1: (TS23, RNA in situ) PMID:21267068; (TS22, RNA in situ) PMID:14681479
- Bach1: (TS22, RNA in situ) PMID:14681479
- Entpd6: (TS22, RNA in situ) PMID:14681479
- Hoxa2: (TS22, RNA in situ) PMID:14681479
- Mtmr7: (TS22, RNA in situ) PMID:14681479
- Fzd10: (TS23, RNA in situ) PMID:21267068; (TS22, RNA in situ) PMID:14681479
- Cox7c: (TS22, RNA in situ) PMID:14681479
- Negr1: (TS22, RNA in situ) PMID:14681479
- Uck2: (TS22, RNA in situ) PMID:14681479
- Hsd3b9: (TS22, RNA in situ) PMID:14681479
- Spdef: (TS22, RNA in situ) PMID:14681479
- Suclg1: (TS22, RNA in situ) PMID:14681479
- Wnt9b: (TS22, RNA in situ) PMID:14681479; (TS23, RNA in situ) PMID:21267068
- Gusb (glucuronidase, beta): (TS22, RNA in situ) PMID:14681479
- Neurog1: (TS22, RNA in situ) PMID:14681479; (TS22, RNA in situ) PMID:17953485
- Sgk3: (TS22, RNA in situ) PMID:14681479
- Jph4: (TS28, RNA in situ) PMID:14559359
- Fignl1: (TS23, RNA in situ) PMID:21267068
- Adat1: (TS22, RNA in situ) PMID:14681479
- Erh: (TS22, RNA in situ) PMID:14681479
- Nars1: (TS22, RNA in situ) PMID:14681479
- Ulk2: (TS22, RNA in situ) PMID:14681479
- Rxrg: (TS22, RNA in situ) PMID:14681479
